Organism: Homo sapiens
Source: Harmonizome dataset DISEASES Text-mining Gene-Disease Association Evidence Scores
Set type: disease
Association: gene-disease associations from automated text-mining of biomedical literature
Measurement: association by text-mining

Genes (16):
- DLG3 (discs large MAGUK scaffold protein 3)
- DCD (dermcidin)
- LEFTY1 (left-right determination factor 1)
- MCM8 (minichromosome maintenance 8 homologous recombination repair factor)
- CD34 (CD34 molecule)
- CALD1 (caldesmon 1)
- NOTCH1 (notch receptor 1)
- SOX2 (SRY-box transcription factor 2)
- TNC (tenascin C)
- TPO (thyroid peroxidase)
- FGFR2 (fibroblast growth factor receptor 2)
- IGF1 (insulin like growth factor 1)
- APOLD1 (apolipoprotein L domain containing 1)
- CDK4 (cyclin dependent kinase 4)
- CD68 (CD68 molecule)
- INS (insulin)

Gene list: skin tag
